Organism: Homo sapiens
Source: Enrichr library Rummagene signatures
Set type: gene sets mined from supplementary tables of open-access papers
Resource: https://rummagene.com/

Labelled up (48):
ADSS2 AKR1B10 AKR1B15 AKR1C1 AKR1C2 AKR1C3 AKR1C4 ANXA2 ANXA2P2 APEX1 APOE CFL1 CKAP4 CLIC1 DHX15 EEF1D EEF1G FASN G6PD GART HNRNPDL HNRNPM HSP90AA1 HSP90AA4P HSP90AB1
HSP90AB3P HSPB1 ILF2 ILF3 LGALS3 LMNA NAP1L1 NAXE NPM1 NUCLEOLIN PARP1 PCNA PLIN2 PPA1 SFPQ SSBP1 SUB1 TAGLN2 TFRC TOMM22 TRIM28 VIL1 XRCC5

Gene list: PMC5381110-srep45913-s8.xls-S7-38 Up-Regulated In PPD-Unnamed 3
Study: PMC5381110
